membrane protein proteolysis (GO:0033619)
Drosophila melanogaster, FlyEnrichr library GO Biological Process 2018

Set type: genes annotated to a Gene Ontology biological process

Genes (11):
- Hrs (Hepatocyte growth factor regulated tyrosine kinase substrate)
- Kul (Kuzbanian-like)
- kuz (kuzbanian)
- Meltrin (meltrin)
- mmd (mind-meld)
- Nct (Nicastrin)
- Psn (Presenilin)
- S2P (site-2 protease)
- Spp (Signal peptide peptidase)
- SppL (Signal peptide peptidase-like)
- Tace (tace)
